FGR
Homo sapiens, Harmonizome dataset Pathway Commons Protein-Protein Interactions

FGR proto-oncogene, Src family tyrosine kinase. This gene is a member of the Src family of protein tyrosine kinases (PTKs). The encoded protein contains N-terminal sites for myristylation and palmitylation, a PTK domain, and SH2 and SH3 domains which are involved in mediating protein-protein interactions with phosphotyrosine-containing and proline-rich motifs, respectively. The protein localizes to plasma membrane ruffles, and functions as a negative regulator of cell migration and adhesion triggered by the beta-2 integrin signal transduction pathway. Infection with Epstein-Barr virus results in the overexpression of this gene. Multiple alternatively spliced variants, encoding the same protein, have been identified. [provided by RefSeq, Jul 2008] (NCBI Entrez Gene Database, 2268)

Link: http://www.ncbi.nlm.nih.gov/gene/2268
Set type: interacting protein
Association: protein-protein associations from low-throughput or high-throughput protein-protein interaction data
Measurement: association by data aggregation

Genes (176):
ABI1, ABL1, ABL2, AFDN, AKT1, ALOX5, AR, ARRB1, ATM, ATR, AURKA, AURKB, BCAR1, BLK, BTK, CAMK2A, CAMK2B, CAMK2D, CAMKK2, CBL, CBLB, CCR3, CD24, CD247, CD3G,
CDK1, CDK12, CDK2, CDK3, CDK5, CDK7, CDK9, CRIPTO, CSK, CSNK1A1, CSNK1A1L, CSNK1D, CSNK1E, CSNK1G1, CSNK1G2, CSNK1G3, DAB2, DAPP1, DOCK2, DOK1, EFNA1, EFNB1, EFNB2, EFNB3, EGF,
EGFR, ELMO1, EPHA1, EPHA2, EPHA3, EPHA4, EPHA5, EPHA7, EPHB1, EPHB2, EPHB3, EPHB4, ERBB2, FASLG, FCGR1A, FCGR2A, FCGR3A, FER, FES, FOS, FYN, GNAI1, GNAI2, GNAI3, GNAO1,
GNAZ, GPC1, GRB2, HCK, HCLS1, HSP90AA1, HSP90AB1, IGF1R, IGHG1, IGHG2, IGHG3, IGHG4, IGKC, IGKV1-5, IGKV4-1, IGLC1, IGLC2, IGLC3, IGLC6, IKBKG, INPP5D, INSR, ITK, JUN, KHDRBS1,
KIT, KLRG1, LAT, LAT2, LRP8, LYN, MAP3K11, MAP3K2, MAP4K2, MAPK1, MAPK11, MAPK14, MAPK15, MAPK3, MELK, MET, MTOR, NCOA6, NEK9, NGEF, NLK, NR1I2, PAK4, PDGFB, PDGFRB,
PHKG2, PIK3C2A, PIK3CA, PIK3R1, PLA2G4A, PLAUR, PLK1, PRKAA1, PRKCD, PRKCG, PRKDC, PTK2, PTK2B, PTPN11, PTPN13, PTPN6, PXN, ROCK2, RPS6KA1, RPS6KA3, RPS6KA4, RPS6KA6, S1PR1, SGK1, SH3KBP1,
SHC1, SLA, SLAMF1, SLK, SNCA, SOS1, SPHK1, SRC, STAT3, STK16, SYK, TBK1, TEC, TNK1, TRIM28, TRPV6, TYK2, UBC, ULK3, VAV1, VAV2, VDR, WAS, WEE1, YES1,
YWHAQ
